GRIK1-AS1
Homo sapiens, Enrichr library lncHUB lncRNA Co-Expression

Set type: genes whose expression correlates most with the named gene across public RNA-seq samples
Resource: https://amp.pharm.mssm.edu/lnchub/

Genes (100):
ADAMTS15, AK5, APBB2, AR, ARHGAP40, ARMCX1, ATOSA, AZGP1, BMP2K, BTRC, C12orf60, C17orf58, C1orf21, CCDC158, CCDC160, CCDC170, CCDC74A, CCDC74B, CLSTN2, CT62, CYBRD1, CYP4X1, DEGS2, DENND1B, DYNC1I2,
EFHD1, ELAPOR1, ELOVL5, ERBB4, ESR1, EVL, FAM161B, FAM241A, FGF10, FTO, GASK1A, GATA3, GLI3, GLIPR1L2, GTF2IRD2B, HCAR1, HECTD2, IFT46, IL6ST, ITPR1, KDM4B, KIAA0040, LAMA2, LDLRAD3, LMX1B,
LRIG1, LYPD6, MARCHF8, MFAP4, MGP, MRPS14, NDP, NEK10, NEK11, NMBR, NOVA1, NPY2R, NTN4, NXPH3, OSBPL1A, OXTR, PAQR3, PCM1, PIK3R1, PRLR, PTPRT, RABEP1, RTN4RL1, SCUBE2, SEC14L2,
SGCG, SH3BGRL, SIK3, SLC25A26, SLC40A1, SPARC, SRARP, ST8SIA6, SUB1, SUSD3, SYT9, TBC1D9, TFAP2B, TMC3, TMEM25, TMEM26, TRIM45, TRPS1, VEGFD, VGLL2, VTCN1, XBP1, ZBTB18, ZBTB41, ZNF43
